Disease: Hypokalemic alkalosis
Species: Homo sapiens
Database: DisGeNET, all sources
UMLS: C0085570
Class: Disease or Syndrome

Score 0.1 to 0.3 (3):
- SLC12A3 (solute carrier family 12 member 3)
- CYP17A1 (cytochrome P450 family 17 subfamily A member 1)
- SCNN1B (sodium channel epithelial 1 subunit beta)

Score below 0.1, mostly text-mined (7):
CLCNKB, CYP11B1, HSD11B2, KCNJ1, KCNJ10, REN, SLC12A1
